Organism: Homo sapiens
Source: PTMsigDB
Category: kinase substrate sites curated by PhosphoSitePlus

Substrates and sites (3):
- CHEK2 (checkpoint kinase 2): T68
- MAP3K20 (mitogen-activated protein kinase kinase kinase 20): T162; S165; T161
- P68431: S28

Kinase: ZAK/MAP3K20
